# slit diaphragm assembly (GO:0036060)

Organism: Homo sapiens
Source: miEAA, GO Annotations indirect mature

microRNAs (15):
hsa-miR-378a-5p, hsa-miR-26b-5p, hsa-miR-6821-3p, hsa-miR-20a-5p, hsa-miR-150-5p, hsa-miR-186-3p, hsa-miR-520g-3p, hsa-miR-640, hsa-miR-764, hsa-miR-3934-5p, hsa-miR-17-5p, hsa-miR-125a-3p, hsa-miR-6778-3p, hsa-miR-520h, hsa-miR-6790-3p
